Organism: Rattus norvegicus
Source: miEAA, miRBase Seed family mature

microRNAs (1):
rno-miR-31a-3p

microRNA set: GCUAUGC
